Disease: autosomal recessive nonsyndromic deafness 15
Species: Danio rerio
Database: Alliance of Genome Resources disease annotations
Description: An autosomal recessive nonsyndromic deafness that has material basis in mutation in the GIPC3 gene on chromosome 19p13.
Identifier: DOID:0110470
Synonyms: autosomal recessive deafness 15; autosomal recessive deafness 72; autosomal recessive deafness 95; AUTOSOMAL RECESSIVE NONSYNDROMIC HEARING LOSS 15; DFMB15; DFNB15
Parent terms: is a autosomal recessive nonsyndromic deafness
Evidence codes: IEA electronic annotation

Associated genes (1):
- gipc3 (GIPC PDZ domain containing family, member 3): implicated via orthology, IEA based on GIPC3 (Hsa)
